UPF3B (Homo sapiens): relations recorded in MSigDB transcription factor motif sets

UPF3B has its expression controlled by EBF2; SP1; YY1.